Disease: autosomal recessive spastic paraplegia type 60
Species: Homo sapiens
Database: GenCC gene-disease validity submissions
Identifier: MONDO:0018417

Genes (1):
- WDR48 (WD repeat domain 48): supportive (autosomal recessive, Orphanet) PMID:24482476
